Organism: Homo sapiens
Source: Enrichr library Virus-Host PPI P-HIPSTer 2020
Set type: human proteins that interact, or are predicted to interact, with a virus or viral protein
Resource: http://phipster.org/

Genes (19):
YWHAB, BAG3, STAT3, YWHAH, SFN, EP300, GRB2, STAT1, CTNNB1, YWHAZ, YWHAE, UBD, SRC, YWHAQ, UBC, EZR, YWHAG, RAD23B, APP

Set: West Nile virus lineage 1 membrane glycoprotein precursor M (gene: flavivirus polyprotein)
